binding
Homo sapiens, Harmonizome dataset GO Molecular Function Annotations

The selective, non-covalent, often stoichiometric, interaction of a molecule with one or more specific sites on another molecule. (Gene Ontology, GO_0005488)

Link: http://amigo.geneontology.org/amigo/term/GO:0005488
Set type: molecular function
Association: gene-molecular function associations from curated gene annotations
Measurement: association by literature curation

Genes (2168):
CASZ1 ATOH1 FSAF1 ANTXRL ADGRE5 CAPN13 CLDN15 CHMP5 CALCOCO2 CEBPD BPIFB1 CCL18 BDP1 CCDC14 CCDC121 C6orf15 ATP13A4 BBS9 CD160 CARS1 ARPC2 ATP5MC1 CCNB3 C9orf72 ABCF2
ACACA ANO2 ABCC11 C17orf67 ATG9A ACBD6 AURKB CCDC60 AMBP AOC1 AZGP1 C1QTNF2 BEX2 AGTR2 CDC14A APP ADAM11 ALX1 ATP11C ATP6V1B1 ADCYAP1 CEP57 CHAMP1 ATP2A1 CAPN15
ILRUN CHD8 AK8 AKAP13 ARGFX ADORA1 ASS1 BCL9 ARFGEF2 CDKN2C CBFA2T2 ADARB2 CCL13 CADM1 BOD1L1 ADAM19 CINP ATP6V1F MAPDA CERS3 BTAF1 C3orf52 CACNG1 AP1S3 CCL19
CHPF CASP8 C2orf42 CHML CGRRF1 CDH22 ABCB11 ALDOC APOL3 CAMK2B ATP1B1 ARL6IP1 APOA1 ARHGAP22 CD59 ATP8B4 CDC42BPA ATIC APOBEC4 CALCA ANKRD45 ABCA9 ANHX CGB1 ARG2
CDK5RAP1 CD40LG ABCC2 ATP7A CCDC88A C5AR2 ANKRD54 ACSM2B CCL27 CHRNB1 AMER1 CERS4 ADRM1 ADPRS AIF1 AIMP1 CARD10 ARFGEF1 CD164 CD274 ACSS3 ATP6V0D1 AGPAT1 AMBN CDA
CENPL CLDN6 AK9 ARSF ATAD3B CAND2 ARHGEF1 ACY1 CCDC137 CAD ATXN7L3 CIAO1 ARPP19 CLDN10 BCDIN3D CEACAM6 ASPSCR1 CRYBG1 CCDC170 ANO1 CACFD1 BHLHA15 CDC16 ASF1A CCT4
C5 CEP95 CDC6 AMOTL2 AIDA ADH7 ARHGAP32 ADAM23 CASP5 CDC42EP1 AJUBA CARNS1 B3GAT1 CEPT1 BRPF3 CEBPZ ADSS1 B4GALT7 CCL3 CHLSN ATXN3L ARHGAP21 BMX ACKR4 BGLAP
ABCA5 CLEC17A CEBPA AKIRIN1 CCNG1 ZNG1A ARL15 AIPL1 APLN BIRC7 ARAP2 CELSR2 ARPC3 CENPP CD79A ACP3 ARL10 BET1 BRMS1L ADNP ALS2CL CIITA CCL14 ACAA1 CCNB1
ARL13A ABI3BP ANKRD30A ATP5F1B CISD2 AARS2 AFG3L2 CARD9 APEH ARL6IP5 CD5 API5 BTNL8 CA9 CCDC112 BHLHE40 CERS6 BCL3 AATF C4BPA AMZ1 CKS1B BICD1 ABCA12 ADAM17
CANX APOL6 ARFRP1 ATP2B4 CAMSAP2 C8G CDK16 CCNT2 AGXT CAPN8 CENPI AGBL5 C1QA CAMTA1 CDKL1 ANXA8L1 CDK18 ACOT12 CCL1 ATP5MC2 AAMP APAF1 CD244 BARD1 APLP2
ARFGAP2 BRSK1 CBFA2T3 ATCAY CDH5 BRAP BANF2 APOBEC1 CCDC12 CAPNS2 AFF2 BIRC8 CHRNA3 ACAD9 CHST14 ASAP2 CAB39 CERS5 ATP10B A2M ACY3 CDK3 ACOT2 CEP41 IHO1
ADAD1 ATP12A ATE1 BPNT1 BHMT CDKN2B ADAR ANP32E BRIP1 FAAP20 ABO ALOXE3 CLDN17 ARHGEF5 AP3S1 ADPRM CCNK BUB3 BCKDHA AIM2 AAK1 CLCA4 ABCC10 BCAR3 CASP3
ARSH CENPF ABCC6 CBY1 CCDC28A ADAMTS1 ACTR6 CLEC10A APCS ARSD ASAP3 ASPHD2 CD69 CEP250 AIG1 BACH2 BRMS1 CHIC2 CDKN3 BICC1 C1QL4 ARG1 CLDN22 CCKAR CD55
BRDT BUD13 ATRNL1 ADGRV1 ARR3 ACAP2 CHST15 CASQ1 KASH5 CA1 CAMSAP3 AQP5 CD48 ABI2 CD4 BTRC AFF1 CD1A CENPO APBB3 BCL2L1 CHD7 CD80 BCL9L ATR
CALN1 AURKA CALCRL AIFM1 CLEC12B C1QTNF6 CDH24 ALX4 ARHGEF39 KYAT3 BID AP5B1 C1QBP RIOX1 ACTN3 CIZ1 ALS2 ADGRL1 ABCB9 CD200R1 ARSK CCNB2 ARRDC3 AZIN1 CACNB4
ACHE APOBEC3H CDK14 BCO1 APTX AFAP1 TLE5 CD151 ADAMTS7 CDC25A MACIR CDC42EP2 ACIN1 BHMT2 ARPC1B CDK1 CHMP4C BRD1 C2CD4B ANKK1 ATXN1 ALDH7A1 BRF1 CHD1 ADH5
CISH ADGRE3 ARSA ARMCX1 BMP2 ALOX12 REDIC1 ADAMTS20 CA13 BTG2 CDHR4 ADH1C ATP8A1 CAPNS1 ASGR2 ACVR1 CERK CDH20 CENPW AIP ARFIP2 BIRC6 BHLHA9 AGTR1 ABI3
ARPC5L ARHGAP5 DNAAF19 CAMK2A ATP6V0A4 CAPN1 CD22 AEN BLCAP BTBD1 CALHM1 ARGLU1 CCDC91 CYREN ABI1 CCDC85B AXL AVIL BNIPL CHRM3 APBB1IP ATAD5 ATAD2B AGO4 ASB16
ARL5C CKMT2 CDK2 B3GAT2 CCDC87 AKAP4 AHR ADAM15 C1orf52 CAMK4 CAMK2G ADGRL3 BZW1 CHMP6 CHIA CAST CASP6 ADH6 CIPC CASP8AP2 BPIFC ADAT2 AUP1 CEP83 CDC42BPG
ACOX2 BAG5 ATF3 CHCHD3 CLDN9 CDYL APPBP2 ACAP1 CCL20 CLDN12 CCKBR BCL2L12 ANAPC11 ADCK1 ATP6V1E2 BIN3 BCLAF1 AASDH ARID3C CEP85 AGFG2 ATP6V1C2 CCR1 CHTOP ARF1
ASPH ARL2BP AMER2 CDCA5 BNC2 CBLN1 CA2 CHRM1 CDCA8 CCL2 ABL1 CCNC CDH4 ACSL6 CFL2 ADRA2B TEX44 ACADS AQP1 CLDN11 CCDC42 ASMTL CDR1 AP2B1 ASL
CHMP4A CFAP20 AEBP2 CHRAC1 AGTRAP CD3G BAP1 C10orf95 CAMK2N2 CHEK1 CABP4 ATP5PO ATP9A ATP1B2 CCL24 ARL14 CDH2 ANKZF1 CCL15 CHORDC1 BSX ADAM21 ADAM2 GRK3 AANAT
BSCL2 CFAP263 CDC14B ARL5B ALG13 ALKBH5 BRCC3 BTBD2 AIFM2 ATP1A4 CHI3L2 ANGPT2 GRK2 ALOX12B BAG2 ADRA2C CAMSAP1 BLOC1S1 ACBD7 CCT5 CDCA4 ADCK5 CIDEB ADGRL2 CASP14
CLDN3 CDT1 ALK BBOX1 CFTR ATP2C1 CDH19 CCL16 BCL2L10 CD2BP2 ANXA11 BCAM BAIAP3 BIK ZC3H11D ABCG5 ACSF2 BARX2 BCL2L11 CCR7 C3 CCDC70 CCDC9 C11orf87 CCL25
ARID1B CCL23 ASB4 BMP6 CFAP77 CD24 CHGB ANGPTL8 CCDC116 ZNG1F ANKRD13C ALDOA ATL2 ASTL CAPS LCOR CFAP206 ITPRID1 ACP5 CASP1 BBX CCAR1 ADRA2A AMDHD1 CDH9
AUNIP ACTR10 CD200 CENPH POPDC1 CEBPE B3GNT1 RTL10 ADCYAP1R1 ACAT2 CAP1 ACBD5 ADAMTS2 CFAP221 ALKBH6 AMN ATOH8 CDK8 AK6 CAGE1 CD276 BRSK2 BCL7B ADO BDH1
ALPL BAG4 AKAIN1 ATG4B CHSY3 ATP8B2 CCDC43 BARHL1 ANAPC4 AP4M1 ADD2 BST2 ACSM2A ATOH7 CIT AGAP3 ADGB CCNA2 ATG3 BAAT C1QTNF4 CLASP2 BDKRB2 CBLC CENPA
ATF6 ATP6V0D2 ANKRD27 CHRNA4 CBX6 CD1E CD9 BMP7 APOE EMSY ADAM12 ANKRD49 ATP6V1G3 ADAMTS16 AP3B1 ANXA13 ANKRD40 KYAT1 CCR5 AGMO CLEC14A AVEN CAPZB CBX2 ACTA2
CHD3 CDK5 ACADSB CLCN5 CCDC88C ARHGAP10 ADAM9 ANAPC5 AGFG1 CDK7 CBX7 CACNG2 CIB1 BBIP1 ADHFE1 BCAT1 C1orf116 CD1B BTN2A2 ASCL3 ACSM6 ADIPOR1 AFAP1L1 AMHR2 ARHGAP9
CCNL2 CCDC25 ACSM4 CDHR5 CAPZA2 BCL2L13 CCL21 BATF2 INTS13 ATP13A3 ANXA8 CAPRIN2 ABLIM2 BPIFB2 CDCA3 CDKN2A C1orf174 AP5Z1 CGA ADD1 CELF5 ARMC7 BFSP2 AKIP1 ADAD2
CDC20B CDH13 CDKN2AIP AMMECR1 ANKRD23 ADK CD53 ACSM3 AKAP11 ABCA3 ABCB1 ARF4 BPTF A1CF C4orf46 ARL14EP AGTPBP1 BANP CENPB ACADM CABP1 BICDL2 BCCIP CALR3 CFAP53
BHLHE22 CASK CEP104 ASB7 ABRA CDK4 CCM2 ARNT2 CDX4 ADAMTS12 AHCY AKAP6 BAZ2A C1R BBS10 ATP2A2 CADPS B4GALT3 AMY2B BBS5 CFAP65 CABYR CHMP1A BCL6 ATP8A2
ACVRL1 ALDH1A1 CCNH ATP6V1D ADH4 CCAR2 CA4 BNIP3L ADA2 C2CD3 BCAP31 APPL2 NAXE ATG4A CCL28 B4GALT5 CASR BUB1 CCL5 C1QL2 CFAP52 TSPOAP1 GPRASP3 C1GALT1 ODAD1
ATXN7L1 ADGRE1 CCDC50 CCDC172 AMOT CBFB CACNA2D2 CHL1 ARSJ ANPEP AHI1 BCL2A1 ANXA3 CEP57L1 ACTN1 REX1BD AXIN1 ATG12 ALKBH2 BLOC1S6 ACADVL ABCC8 ASCC3 ATP5F1D C2CD5
APOL4 ADAM8 CCT2 ADPRH ARF5 AVPR1B ACLY CFH ACTN4 ADAM32 BRK1 AOPEP CD28 ANG AVPI1 CHURC1-FNTB BOLL AP3M1 ATM ALKBH1 ABCA1 CEP135 BEND5 AIRIM CHM
ADAM22 BORA ACTL6A CCL8 AKR1B10 BLOC1S3 BARHL2 BPIFA1 BABAM2 ADAMTSL2 BYSL APH1B CELF3 ARHGEF19 CA3 CETP AMIGO2 ALDH18A1 BPIFB6 CHD9 CAPZA1 CCDC124 ABCG4 CHST12 CD36
CDH15 CHI3L1 AGGF1 ASB6 CDC42EP5 ADAMTS15 CCDC22 CEP164 CHDH AGRP ACTN2 AKAP19 ACAD11 BPIFA3 SHFL AHSA2P CDC42 CEMIP C2CD2L BDH2 C8orf33 C2 ADCK2 APOL5 CHIT1
AHSA1 ATF5 CGREF1 ATF2 MTRFR BHLHE41 C3orf62 ABCC1 CELF2 AHNAK2 CAMKK2 BCL2L15 ARHGEF16 CALCB ATRX ACTG1 ASIC3 CHP1 ANGPT4 BPIFB4 BTK AKTIP ATF1 CFAP58 AMPH
ARL3 C1QB CDC25C ASPA ADAMTS8 ARAP1 ATP5IF1 ALOX15 CCNF CEP63 BMP4 ARMCX5 ABCA8 ATG7 ATP6V0A2 CDK17 CHD1L BIRC3 BIRC2 CADPS2 AVPR2 BCS1L CADM3 ANXA7 CD163
ABHD17A ATP8B3 ANKRD42 CFI ATN1 ARHGEF28 ADM2 CENPU BTG1 ARMC1 ADGRB3 LMTK1 APOLD1 CAMK2D AGBL1 CETN3 ANKRD10 BMP15 ATP6V1E1 ADRB2 AMPD2 ACTL8 CCRL2 ARFGAP3 ARPC5
CCK ATP10A CATSPER1 ASB9 NCBP3 CABS1 AHNAK CCDC184 BMF ARMC8 AICDA CDC45 CCDC6 BACE1 ADAMTS19 BMAL1 ALPI ADAM28 PAXX ATRN CASP2 BOLA1 ARL1 CCDC141 CDIPT
CCDC80 CHD6 CDC5L AGBL2 CAV1 CD320 AK7 ARL8A CALR CAMTA2 BTF3 HAPSTR1 CD82 CDC37L1 AFAP1L2 CEACAM5 BNIP2 CDK5RAP2 ADAMTS17 APC2 ATAD3A BAHCC1 ANTXR1 ATAD3C ADA
AGPS CDK5R1 ATXN3 ARHGEF7 BDKRB1 CDH12 ADAT1 ATRIP ADAM7 CIMIP5 CDK10 ARHGAP6 CD226 CDK13 BMP1 ANXA6 ABLIM3 C10orf90 C8B ACKR2 CAPN10 ACTC1 CEBPG DGLUCY BSN
BCHE CHFR ANKRD17 AGL TMEM250 CLDN19 CACNA1B CD207 CD81 AIFM3 CIB2 CD8A ABCA4 ADAMTS13 CD47 CACNA1S CKLF AGA CARTPT BAIAP2L2 ATP13A2 ARHGAP4 TWNK ATXN7 ADCY6
ABHD1 ATP1A1 CEP290 ATG101 ARHGEF3 AKR1C2 BMPR1A AKAP14 ALG2 CARD11 C16orf89 ARIH1 ARID3A POLR1G CABP5 CABP2 ARFIP1 BLZF1 CCDC106 BTF3L4 CD300LG AGK CAPN7 BTG3 ADPGK
CLDN8 BUD31 ADAM30 B2M RTRAF ADAM10 CLEC18A ATP2B1 CHP2 ASXL3 ACOX1 B4GALT1 AIMP2 AMH AGAP9 ARNT CCDC62 AGAP1 CCER1 C8orf48 ASAP1 AK3 ATP6AP2 CCNB1IP1 ALOX15B
CASKIN1 ALDH5A1 CCT7 CLDN7 CENPC ABCD2 ATP1B3 ABCD3 APOB CHURC1 ARSB CLCN3 C1QTNF9 ATG16L1 AHCTF1 CLDN20 CHRNA10 BFSP1 BANF1 ABCB7 CYBC1 BABAM1 CAB39L BNC1 CDKL3
CLCN1 ARHGEF15 ATF7 ANKRD36B CAPRIN1 ARF6 BMP8B AFM ADGRE2 APPL1 CABLES1 ADGRL4 ABCC4 ASXL2 ALOX5AP CD247 APBB2 CDC20 CD79B CA7 CFB CELA1 ACCSL ATP1A3 CAT
CC2D1A CATSPER2 BLVRA ATP9B CDH1 CALML3 ALDH1A3 AP1G2 BRICD5 CDK20 BSPRY CFC1 APBA1 APOBEC2 CAMK1 ASPN AMPD3 CHSY1 APOD BCL6B ACTA1 BIN2 CCNE1 CCP110 CBLB
CHRNB3 CDX1 AOC3 AKAP8 PEX39 AP1G1 BSPH1 SPRING1 ABCB4 ACO1 B4GALT2 C15orf62 ATP5PB AKAP3 ODAD3 ACOT11 ARHGAP1 CBX4 APLF CCNA1 BMP5 CHAF1A AMER3 C1GALT1C1 CATSPERT
ALKBH8 AKNA ADCY2 AFP BMP10 ZSWIM9 AGER CD34 ADAMDEC1 CCDC92 ATOX1 CEP152 ARSL ATP5F1C APH1A AR ARPC1A CHID1 CEP44 ADCY8 ATAD1 ATRAID ACSM1 CD84 CLCNKA
BSG CALB2 ANKFY1 ABCB6 CACNA1C BCL2L14 ASB13 ACOT7 DEUP1 ATXN2 CCNY ALDH1A2 BLOC1S4 BGN ABCG8 ANKRD2 BEND3 BLOC1S5 ARSI BKGD ATL3 ABCF3 ALPG APOL2 BPIFB3
ATP10D CA5A BCOR CLDN4 CD2AP ATP2B3 CDC23 CH25H ABCA13 APOA2 ALDH6A1 ARHGAP27 ACADL AUH BAG3 CBLL1 ACVR2A ANAPC2 ACSL4 ALKBH3 CEP72 ANKLE2 AMACR CASQ2 AP1B1
ABCE1 CLCA2 CELF1 ATXN1L CAPN12 CD1C BEND7 BORCS6 ACTR3C CD8B CD3D ATF6B AGBL3 ALKBH4 BCKDHB ANK3 CDKAL1 ATP2C2 CHD5 APRT ABCA10 CD1D CCND2 C8orf74 APBB1
ASXL1 BCR BECN2 CEP170 AKT3 CHD2 YJU2B ARX ADAMTS10 BRD4 C10orf88 ATP6V1H ATP6V1A CDC25B CALU ARHGAP35 C1orf50 CCNYL1 ACSS2 ATP13A1 BRF2 ADRA1B ADI1 ACTB AKAP17A
CIAPIN1 CCDC9B BAZ1B CARD19 CEP55 CD58 BMERB1 ACTR2 ANXA2 ACTR3B ANP32A ALMS1 ACSL5 CISD1 ANKS1B GET3 CACNA1F AGAP4 ALAS2 AADAT APOL1 CACNA1A ATP4A CALCR ALDH4A1
ADAMTSL1 ALPP CACNA1D ATP13A5 CDKN1B ANKEF1 CD72 ABCD4 NAXD CDH8 CDADC1 ACOT4 ANKMY2 CBX5 ANXA5 CDK19 CLDN23 CACUL1 SPMIP6 ACVR1B BCAS2 APBA2 CHRD CCND3 BRD3
ASIP AP1M1 CA8 ARFGAP1 ACAA2 CAMK1D CLCN4 AGPAT4 CEP162 ARHGAP17 CBX1 BRCA2 ALKBH7 BLMH ADCY5 CHTF18 CHMP2B CCNT1 CDKN1A CAPS2 BBLN C5orf24 CHERP CALCOCO1 ALDH9A1
C19orf47 ARHGEF11 CDC42BPB AP2A2 TERB1 CHEK2 CD37 C2orf15 CDK15 ALOX5 ARL4D A4GALT BAIAP2 AHSP ATPAF2 CCL26 CKB CD300LD CDK2AP1 ARL8B ACAP3 CALD1 ADRB3 BAD ASCL4
CLDN14 C22orf23 C1D ATP6V1G1 ATP6V1C1 ALCAM ALB ARHGEF12 CACNB2 ADCY1 AP1S2 AFF3 FAAP24 AGT ARL11 CARD8 CDK12 ADPRHL1 ACSL1 ASTE1 CLDN16 CATIP AQR BCAS3 APC
ARID3B PCOTH ANGPTL1 AOX1 BECN1 ATP11A ARPP21 CDSN JAML ADGRG7 ALPK2 ATG2A ANKRD1 CEP19 BLOC1S2 AGR2 ADORA2A ADAMTSL4 ACD AMOTL1 BICDL1 ASCC1 ALPK1 ACTR8 AP4B1
BRPF1 ACTR3 ABCG1 BAHD1 APOM ARAP3 BOK ARHGAP33 BUB1B CD74 CD109 ATG5 ADAMTS5 CACYBP CCDC28B CDO1 ANXA9 CACNA1E BIRC5 CDH16 CAMKK1 ACSF3 CDIP1 CAMLG CCDC93
ADARB1 AFF4 AP2S1 CLCN6 ANO6 ANK2 CIART CDC26 CHMP4B BLK CHCHD2 ANXA4 CDH6 CBX3 AP1AR CAPN14 CITED1 ABCF1 CIRSR C10orf62 BRAF ACE2 ASB2 ADIPOR2 ABCA7
CDKL4 CLCF1 CDK5R2 APIP CALML6 CEP350 BACC1 ARRB2 BFAR BMPR2 CACNA1I ACAD8 ABCD1 APOC2 CETN1 ACVR2B ARL2 BMAL2 ARVCF BRD9 CCL22 VPS35L WASHC3 CATSPERD CHRNA1
BEX1 ARID1A CERS2 BBS4 AGMAT SPACA9 ADGRG1 ANLN CDC40 APOBEC3C AZU1 CDON CACNA2D1 BPIFA2 ATP5F1A BCKDK CIDEA ARL13B BTN3A1 BARX1 ASH1L CPAP ASGR1 BATF3 AGAP11
CDKL2 CLCA1 FAM241B CEP76 CHAC1 AGBL4 ABTB3 ANKRD50 CHRNG ANKRA2 AKAP5 CHD4 NOCT BCAR1 C11orf68 CDHR2 AMELX AIF1L AOC2 APOC3 ARHGAP44 CARS2 B4GALT4 CEP97 CLEC12A
TEDC2 CCL17 AHDC1 CC2D1B ARID2 ASPM CCDC47 ASF1B SPATA46 AK1 ARHGAP8 CEP131 CELSR3 AGAP5 AGAP2 BAK1 ASCL2 ACTG2 CCR3 CDH11 CEP70 ADAM29 AARS1 ACTR1B CEACAM1
ADAMTSL3 ADH1B ALPK3 CD40 ABCA6 ADAMTS18 CCT8L2 ARL5A CDHR1 CDC42EP4 CBX8 ASPDH ALAS1 PGCKA1 CD44 CLCN7 BMPR1B CABP7 AHCYL1 ADAP2 ATL1 CDKN2D CCDC150 ARF3 AZIN2
CAV3 ATXN10 ADAM18 ABCB8 CD14 AVP CHRND APOH CARF AMFR ASIC1 CKAP5 AGXT2 CEP89 C5AR1 ATG13 ALDOB ATP7B CA6 CDK6 CIB3 ATP1A2 CCT6B CELF4 CCDC59
CCDC24 CD86 CIRBP AXIN2 CHCHD6 CDX2 ATP2B2 CBR4 CHPT1 ADAMTS4 CHAF1B BRD7 CCDC86 ADCY10 CETN2 ACSBG1 HIKESHI AKT1 ARAF CCNL1 ADAMTS6 ALAD CLDN2 PIERCE1 AREG
CDYL2 AAMDC CD93 CBR3 AGR3 C14orf93 ARID4B ANGPTL3 CAPN9 CAMK2N1 CAPN11 BBS7 CDK9 AKAP8L CASP7 ABT1 ADCY3 CGGBP1 CDH3 AKT2 ATPAF1 CHMP2A CD209 ABHD16A CD27
BMP8A ATP4B ANAPC7 ANOS1 CLDN1 ARTN C1orf94 BCL11A CD99L2 CDC7 ADNP2 CACNA1G ABCB5 ANKAR AK2 CDH7 CACNA1H APEX2 ARHGEF2 BASP1 ANKRD52 CDH18 ANK1 CALML5 CAPG
CANT1 C7orf25 CFL1 ATXN2L CD46 ASMT AKAP7 B3GAT3 CCDC148 ADAM20 ARHGEF6 CLC CD2 ABCB10 ACSL3 ARCN1 CAPN6 APEX1 AMDHD2 BDNF APOBEC3B CDH26 AKAP9 CDHR3 CDAN1
BOC ABAT C11orf65 ANKS6 ADAMTS14 CDNF ACBD4 ACTR1A CHRNA2 CLDN18 CRYBG2 ACVR1C ATP6V0A1 CDPF1 FLACC1 UTP4 C19orf25 ADAMTS9 ADCY9 AP2A1 ADD3 ATP2A3 BRIX1 CAMKV COQ8A
ATP6V0C ANXA10 ATF7IP C8A AKAP1 CASC3 CITED2 BRD2 APLP1 ACKR1 BRINP1 CD3E BCL2L2 CDC42EP3 CCDC185 CDK5RAP3 CA5B C19orf73 ABCC3 BCAN BAZ2B ANKMY1 WDCP ALYREF ARL4A
BAZ1A AKIRIN2 CDKL5 BRCA1 AAGAB CKAP4 CARD14 AHRR BOP1 CAV2 ANKS1A C1QTNF1 CCSER2 AKR1C1 BPI ARHGAP26 CDK11B CGN ANP32B ARL4C ACAT1 ACSS1 B9D2 BCO2 ARHGAP31
ADSS2 CCDC57 ASNS BMP2K CLCNKB APBA3 ODAPH AVPR1A ACAD10 ADAMTS3 CCNE2 CCDC33 AGO2 CHKB BBS2 BET1L ADAP1 AGO1 ACYP2 ABTB1 ATAD2 CALY CCDC68 CIB4 BATF
ARRB1 BCL2 CIC ATF4 CDH17 CACNA2D4 CHN2 CHODL AGAP6 CCL11 ABLIM1 PHAF1 ODR4 BBS12 APOC1 ZNG1E CHCHD1 ANGPT1 AK5 CAPSL CARM1 ACCS CCDC110 BAX AKR1D1
CFAP141 C1orf216 BBS1 CD6 BNIP3 ACE BLM AMY2A BAMBI ABCA2 CDCP1 ACP1 NKAPD1 ANTXR2 CKM AEBP1 BEND6 ASIC2 C22orf39 CCT8 CCND1 CACNA2D3 ARIH2 CALB1 ACKR3
CD63 AP2M1 ACSBG2 BMS1 ACOX3 ALDH3B1 AKAP12 CCDC17 ACMSD ASH2L CA12 ABCC9 C1orf105 BRME1 SPOUT1 CD33 AURKAIP1 CCL7 CHN1 CCNDBP1 ARHGAP29 AGAP7P CAND1 ADAMTSL5 BCL11B
CAP2 AACS CAPZA3 AMPD1 CDH23 ADCY4 HDIP1 B4GALT6 ACACB CAPN3 ATP6AP1 CFLAR LTAP1 CALML4 ADRA1A CENPK ASCL1 ACR ABCC12 CACTIN ABCG2 KNL1 ABCC5 ADRB1 ARID5B
ARHGDIG ZNG1C BCL7A APOBEC3G ARL16 CASP10 ANGPTL2 ABHD14B AFTPH CDK11A BICD2 BCL10 ALX3 CLASP1 ARID5A BAIAP2L1 ARHGDIA CEP120 CD302 SPMIP4 SGF29 ATP11B CDC37 ATP8B1 ADAM33
BAG6 YJU2 CDC42SE2 AP5S1 AASDHPPT ZNG1B CLDN5 LINC02875 BHLHE23 ATP6V1B2 CBL CENPE AGO3 CEBPB DMAC2L ACOT8 ACBD3 CD177 CER1 ADIPOQ CCR2 CCDC117 C1orf21 APCDD1 CD248
AIRE CCT3 CENPBD1P AZI2 CASP9 CD70 CDCA7L CLEC11A AGPAT5 BIN1 FAAP100 BRAT1 APOBEC3F AMZ2 ACO2 ACSM5 BLNK CHKA C4orf33 CDKN1C BMP3 AMBRA1 ACTR5 C2CD4A BEGAIN
ABTB2 CEP68 MPIG6B CDC73 C19orf44 ATAT1 AQP2 ATP5MC3 AURKC CDH10 CELF6 FNDC11 CENPT ARID4A CHRNB2 CDC27 CAMK1G ADM CFAP410 ANGPTL4 SELENOH ARHGAP24 ADAT3 CELSR1 C1S
CDC34 CA14 ATG14 ADH1A CAPN2 BACH1 BEX5 ATMIN CHUK ANKRD44 CARHSP1 C1orf35 APOF ARL6IP4 CD300A ABL2 ANKRD28 CCT6A ARL6 BAG1 ADCY7 CCS CHMP1B ARSG C4BPB
CACNB3 ARHGEF10 AGRN ARL9 CCBE1 ACTBL2 AP1M2 CISD3 DRC12 BTC CEP126 BNIP1 ANXA1 AKT1S1 APOA5 CSTPP1 C6 ANKIB1
